Cell type: L5ET_115, allen brain
Species: Homo sapiens
Database: Human Reference Atlas ASCT+B tables
Located in: cerebral cortex
Organ: allen brain
References: Siletti, Kimberly et al. 2022. "Transcriptomic diversity of cell types across the adult human brain." bioRxiv. https://doi.org/10.1101/2022.10.12.511898; https://doi.org/10.1101/2022.10.12.511898

Gene markers (2):
- CSN1S1 (casein alpha s1)
- XIST (X inactive specific transcript)
